Organism: Schizosaccharomyces pombe
Source: Gene Ontology annotations
Aspect: molecular function
Evidence codes: IEA electronic annotation; ISS sequence or structural similarity

Genes annotated directly (2):
- trm1 (tRNA (guanine-N2)-dimethyltransferase Trm1): enables, IEA
- trm7: enables, ISS

Further genes annotated to more specific terms (4):
trm10, trm11, trm5, trm8

GO term: tRNA (guanine) methyltransferase activity
Catalysis of the reaction: S-adenosyl-L-methionine + guanosine in tRNA = S-adenosyl-L-homocysteine + tRNA containing methylguanine.
Identifier: GO:0016423
Synonyms: tRNA (guanosine) methyltransferase activity
Parent terms: is a tRNA methyltransferase activity; is a S-adenosylmethionine-dependent methyltransferase activity
Child terms with annotated genes: tRNA (guanine(46)-N7)-methyltransferase activity (1); tRNA (guanosine(9)-N1)-methyltransferase activity (1); tRNA (guanine(37)-N1)-methyltransferase activity (1); tRNA (guanosine(34)-2'-O-ribose)-methyltransferase activity (1); tRNA (guanine(10)-N2)-methyltransferase activity (1); tRNA (guanine(26)-N2)-dimethyltransferase activity (1)
